Transcription factor: UNCX (UNC homeobox)
Species: Homo sapiens
Database: ChEA3, GTEx co-expression library
Content: the 300 genes whose expression follows the factor's most closely across GTEx samples

Co-expressed genes (300):
EN2, BARHL2, ZIC2, TLX3, BARHL1, CACNA1A, TMEM145, KCNK9, CNPY1, ZIC3, ZIC5, PRR35, PPFIA4, GRM4, ZIC4, TMEM266, TMEM178A, LINC02054, SRRM3, ALS2, SHISA8, CRTAM, KCNC1, AKAIN1, XKR7,
SLC35F4, TRIM67, MYT1, GABRD, CBLN1, STRC, MMP24, MTCL1, NEUROD1, CCDC175, TFAP2E, SRRM4, SHF, TIAM1, LINC00304, VSX1, PAX6, FGF17, PKD1, CCNP, GRIN2C, CBLN3, MTCL2, CAMKK2, MIR124-1HG,
ZIC1, ZFYVE28, GABRA6, RBFOX3, CHN2, TMC2, NRXN2, PLK5, MDGA1, MICAL2, SLC8A2, DAB2IP, TLE2, NEUROD2, MCF2L, TRIM3, GRM1, BRICD5, CKMT1B, SLC6A7, TMEM132E, RGS11, VAX2, TNFRSF25, OTX2,
C20orf204, MAB21L1, ETV1, ZBTB18, KCTD2, PRRT2, ACAP3, SKOR1, GACAT2, FGF3, ADAM11, WSCD2, CARMIL3, FSTL5, NPTX1, UBAP1L, FAT2, CDH22, PRKCZ-AS1, GALNT9, FAM131C, ENO2, IGLON5, MEGF11, CAMK4,
ADAM22, KCNAB3, PCDHA8, CA10, ZP2, GRIK2, ZNF521, RNF112, SPTBN4, SYT2, GPR137C, DISP2, PAXIP1, NREP, LCN8, KCND2, PPIP5K1, PCDHGC4, RIT2, PKIB, KLHL3, MAST1, CHD7, SCN2A, MAPK8IP3,
NRXN3, CLVS2, RAB37, TUBB4A, PTH2, ZNF702P, ELAVL3, ADAM20P1, STXBP5L, ABCG4, CACNG2, CERS5, LINC02010, MORN1, RAB26, LINC01772, SLC22A31, DIRAS2, HECTD4, PISD, AMER3, TMEM151B, ZNF382, POLB, MADD,
CCDC177, GLCE, ZNF30, PCLO, HPCAL1, CROCCP3, TRIM9, RELN, PHEX-AS1, CALN1, SH3GL2, RASGEF1C, OR1F1, VWC2, TRIM11, SYT4, CDH15, SYNGR1, CELSR3, PAK5, SRGAP3, PLEKHD1, STXBP1, SCRT2, KIAA0513,
ANKS6, KCNA1, COL13A1, CDH18, NPFFR1, L1CAM, VPS53, GRIA4, YPEL4, DGCR5, RHBDL1, ANK3, ARVCF, IGSF21, LRRC74BNL, GPR83, KIAA0087, ABLIM1, PTPRR, RPAP2, ARHGEF33, SLC12A5, STARD4-AS1, KRTAP5-AS1, KCNT1,
LZTS3, CADPS2, CLK4, SFI1, KCNK1, NHLH2, GNG13, TRIM46, PCDHA5, RTN4R, MAP3K12, KCNJ3, CDR2L, FGF9, UNC80, SSPOP, POLR3F, SBK1, OIP5-AS1, PVALEF, TSPAN9, CADM3, LINC02110, STX1B, CNTN6,
STRCP1, SLC1A6, IQSEC3, PRCD, KLC2, TRMT9B, PCBP4, RIMS1, TRPM3, AJM1, WFIKKN1, SAMD14, TMEM120B, HTR5A, SKI, EPB41, IGDCC3, MICAL3, ADAMTS18, CRTC1, LINC02693, ATP6V1G2, GRIPAP1, GRID2, PCBP3,
GOLGA7B, ASIC3, MKRN2OS, PPM1H, SPHKAP, LUC7L3, FBXO44, SYNE1, KDM4C, GRAMD1B, LINC02552, SNORD3G, NISCH, MATCAP1, PVALB, CPNE9, TENM1, RASGRF1, UBASH3B, CLSTN3, HCN3, NDUFA6-DT, PDZD7, SS18L1, SPOCK2,
CPLX4, PPP2R5B, PURG, GPR158, GPR162, PSD3, LDLRAP1, DHDDS, TDRKH-AS1, NKX6-3, PCDHA2, SNAP25, KCTD6, KCTD8, PCDHA11, PPEF2, ZNF549, NPIPA2, GFY, CXXC5, MAPKBP1, RUNX1T1, ATP2B2, SMG1P7, GALNT13
